tricarboxylic acid cycle (GO:0006099)
Drosophila melanogaster, FlyEnrichr library GO Biological Process GeneRIF Predicted zscore

Set type: genes predicted for the term from their co-expression with genes already linked to it

Genes (110):
- LpR1 (Lipophorin receptor 1)
- Lpin (Lipin)
- CG6178 (uncharacterized protein)
- eas (easily shocked)
- SdhB (Succinate dehydrogenase, subunit B (iron-sulfur))
- ltl (larval translucida)
- fbl (fumble)
- HDAC6 (Histone deacetylase 6)
- fon (fondue)
- up (upheld)
- tsl (torso-like)
- Rim2 (Replication in mitochondria 2)
- scu (scully)
- wat (waterproof)
- Pink1 (PTEN-induced putative kinase 1)
- SPE (Spatzle-Processing Enzyme)
- Thor (thor)
- Strn-Mlck (Stretchin-Mlck)
- CLIP-190 (Cytoplasmic linker protein 190)
- Nha2 (Na[+]/H[+] hydrogen antiporter 2)
- anchor (anchor)
- Eno (Enolase)
- Fmo-2 (Flavin-containing monooxygenase 2)
- Dif (Dorsal-related immunity factor)
- if (inflated)
- Alas (Aminolevulinate synthase)
- Root (Rootletin)
- Lip4 (Lipase 4)
- dsb (debris buster)
- Npl4 (Nuclear protein localization 4)
- Esyt2 (Extended synaptotagmin-like protein 2)
- Sod1 (Superoxide dismutase 1)
- Mtpbeta (Mitochondrial trifunctional protein beta subunit)
- D2hgdh (D-2-hydroxyglutaric acid dehydrogenase)
- CrzR (Corazonin receptor)
- mxt (mextli)
- Gpdh1 (Glycerol-3-phosphate dehydrogenase 1)
- Scsalpha1 (Succinyl-coenzyme A synthetase alpha subunit 1)
- Sesn (Sestrin)
- Idgf4 (Imaginal disc growth factor 4)
- Aldh (Aldehyde dehydrogenase)
- Tps1 (Trehalose-6-phosphate synthase 1)
- pyd3 (pyd3)
- mlt (mulet)
- modSP (modular serine protease)
- cry (cryptochrome)
- Spn42Dd (Serpin 42Dd)
- Actn (alpha actinin)
- sesB (stress-sensitive B)
- mino (minotaur)
- Apoltp (Apolipoprotein lipid transfer particle)
- wdp (windpipe)
- RFeSP (Rieske iron-sulfur protein)
- pug (pugilist)
- pix (pixie)
- fln (flightin)
- GNBP3 (Gram-negative bacteria binding protein 3)
- Mlp84B (Muscle LIM protein at 84B)
- Zasp66 (Z band alternatively spliced PDZ-motif protein 66)
- Acsl (Acyl-CoA synthetase long-chain)
- Fhos (Formin homology 2 domain containing)
- Oda (Ornithine decarboxylase antizyme)
- Zasp52 (Z band alternatively spliced PDZ-motif protein 52)
- Idh (Isocitrate dehydrogenase)
- Mhc (Myosin heavy chain)
- DNaseII (Deoxyribonuclease II)
- Gk1 (Glycerol kinase 1)
- Spn42Da (Serpin 42Da)
- wupA (wings up A)
- Acer (Angiotensin-converting enzyme-related)
- v (vermilion)
- speck (speck)
- Lapsyn (Leucine-rich repeat activity-regulated protein at synapses)
- AkhR (Adipokinetic hormone receptor)
- betaTub97EF (beta-Tubulin at 97EF)
- Tg (Transglutaminase)
- daw (dawdle)
- Atg9 (Autophagy-related 9)
- nec (necrotic)
- Mtpalpha (Mitochondrial trifunctional protein alpha subunit)
- Amph (Amphiphysin)
- Idgf6 (Imaginal disc growth factor 6)
- Idgf2 (Imaginal disc growth factor 2)
- Gpo1 (Glycerophosphate oxidase 1)
- Lsd-1 (Lipid storage droplet-1)
- whd (withered)
- Gnmt (Glycine N-methyltransferase)
- Mfe2 (peroxisomal Multifunctional enzyme type 2)
- Men (Malic enzyme)
- foxo (forkhead box, sub-group O)
- gzl (godzilla E3 ubiquitin protein ligase)
- Pdxk (Pyridoxal kinase)
- sals (sarcomere length short)
- bgm (bubblegum)
- Iris (iris)
- Gba1b (Glucocerebrosidase 1b)
- Marf (Mitochondrial assembly regulatory factor)
- IP3K2 (Inositol 1,4,5-triphosphate kinase 2)
- Idgf1 (Imaginal disc growth factor 1)
- Sod2 (Superoxide dismutase 2 (Mn))
- PGRP-LC (Peptidoglycan recognition protein LC)
- ACC (Acetyl-CoA carboxylase)
- SERCA (Sarco/endoplasmic reticulum Ca(2+)-ATPase)
- svp (seven up)
- mAcon1 (Mitochondrial aconitase 1)
- Est-6 (Esterase 6)
- Desat1 (Desaturase 1)
- Indy (I'm not dead yet)
- Sap-r (Saposin-related)
- Adh (Alcohol dehydrogenase)
